Nfat5 (nuclear factor of activated T cells 5)
Mus musculus, RegNetwork

Targets (16):
Ptgs2 Ppp3cc Ppp3ca Ppp3r2 Chp2 Mapk13 Csf2 Mapk14 Gsk3b Chp1 Vdac3 Ppp3cb Ppp3r1 Mapk11 Mapk12 Tnf
